TMEM35A (Homo sapiens): relations recorded in MSigDB transcription factor motif sets

TMEM35A has its expression controlled by CRX; ESRRA; KLF12; LEF1; MAZ; MEIS1; MYB; MYOD1; NF1; PAX4; PITX2; REPIN1; RORA; SF1; TCF3.